phytochelatin biosynthetic process
Caenorhabditis elegans, Gene Ontology annotations

The chemical reactions and pathways resulting in the formation of phytochelatins, any of a group of peptides that bind metals (Cd, Zn, Cu, Pb, Hg) in thiolate coordination complexes. The structure is of the type (gamma-glutamyl-cysteinyl)n-glycine, where n is 2 to 11.

Identifier: GO:0046938
Synonyms: phytochelatin anabolism; phytochelatin biosynthesis; phytochelatin formation; phytochelatin synthesis
Parent terms: is a biosynthetic process; is a phytochelatin metabolic process
Aspect: biological process
Evidence codes: IBA biological aspect of ancestor; IDA direct assay; IEA electronic annotation; IMP mutant phenotype

Genes annotated directly (1):
- pcs-1 (Glutathione gamma-glutamylcysteinyltransferase): involved in, IDA PMID:11313333; IMP PMID:20221439; IEA; IBA
